microRNA set: Ovarian steroidogenesis
Species: Rattus norvegicus
Database: miEAA, KEGG mature

microRNAs (9):
rno-miR-1-3p, rno-miR-125a-3p, rno-miR-125a-5p, rno-miR-206-3p, rno-miR-21-3p, rno-miR-320-3p, rno-miR-378a-3p, rno-miR-433-3p, rno-miR-455-5p
